Kinase: CDK9 (cyclin dependent kinase 9)
Species: Homo sapiens
Database: KEA3, prePPI library
Content: binding partners predicted by PrePPI

Interacting proteins (1075):
AAK1 ABL1 ABL2 ABT1 ABTB2 ACAP2 ACTB ACTL6A ACTR8 ACVR1 ACVR1B ACVR1C ACVR2A ACVR2B ACVRL1 ADAM10 ADCK2 ADRM1 AFF1 AFF3 AFF4 AGGF1 AIP AKAP17A AKT1
AKT2 AKT3 AKTIP AMHR2 ANAPC2 ANKFY1 ANKMY2 ANKRD11 ANKRD13B ANKRD13C ANKRD16 ANKRD27 ANKRD28 ANKRD37 ANKRD42 ANKRD44 ANKRD49 ANKRD50 ANKRD52 ANKS3 ANKZF1 ANXA2 APOA1 APOA5 AR
ARAF ARID1A ARID3B ARPC4 ASB6 ASB7 ASF1A ASF1B ASH2L ATF7IP ATG16L1 ATM ATP1A1 ATR ATRIP AURKA AURKB AURKC AXIN1 AXIN2 AXL BARD1 BCL10 BCLAF1 BCOR
BCORL1 BIN3 BLK BMPR1A BMPR1B BMPR2 BMX BRAF BRCA1 BRD4 BRD9 BRDT BRF1 BRF2 BRPF3 BRSK2 BTK BTRC BUB3 CAB39 CAB39L CABLES1 CABLES2 CAMK1 CAMK1D
CAMK2A CAMK2D CAMK4 CAMKK1 CAMKK2 CAMKV CAND1 CAPN1 CAPZB CARMIL1 CASK CASKIN2 CBFB CBX4 CCAR2 CCDC87 CCNA1 CCNA2 CCNB1 CCNB2 CCNC CCND1 CCND2 CCND3 CCNE1
CCNE2 CCNF CCNG1 CCNG2 CCNH CCNI CCNI2 CCNJ CCNK CCNL1 CCNL2 CCNP CCNQ CCNT1 CCNT2 CCNY CCNYL1 CCT3 CCT4 CCT5 CCT6A CCT6B CCT8 CD2BP2 CDC34
CDC37 CDC42BPA CDC42BPB CDC42BPG CDC5L CDC6 CDC7 CDC73 CDK1 CDK10 CDK11A CDK11B CDK12 CDK13 CDK14 CDK15 CDK16 CDK17 CDK18 CDK19 CDK2 CDK20 CDK3 CDK4 CDK5
CDK5R1 CDK5R2 CDK6 CDK7 CDK8 CDK9 CDKL1 CDKL2 CDKL3 CDKL4 CDKL5 CDKN2D CDX4 CELF1 CENPA CENPS CFL1 CHD3 CHD4 CHEK1 CHEK2 CHUK CILK1 CIT CKAP5
CKS1B CLK1 CLK2 CLK3 CLK4 CLP1 CLSPN CMTR1 CNOT6L CNOT7 CNOT8 CNOT9 CNPPD1 CNTD1 COBL COG7 COQ8A COQ8B CPSF7 CREBBP CRK CSK CSNK1A1 CSNK1A1L CSNK1D
CSNK1E CSNK1G1 CSNK1G2 CSNK1G3 CSNK2A1 CSNK2A2 CSNK2A3 CSNK2B CSTF2T CTCF CTDP1 CTDSPL CTNNB1 CTR9 CUL1 CUL4A CUL4B DAPK1 DAPK3 DAXX DBNL DCAF13 DCLK1 DCLK2 DCPS
DDR2 DDX19A DDX19B DDX21 DDX23 DDX39A DDX39B DDX3X DDX5 DDX55 DEDD DENND5A DHX30 DHX37 DICER1 DLST DMAP1 DNAJB9 DOHH DR1 DTYMK DYRK1A DYRK1B DYRK2 DYRK3
DZANK1 E2F2 E2F3 E2F4 EAF1 ECSIT EEF2 EFL1 EGFR EHMT1 EIF2AK2 EIF2AK3 ELAVL1 ELL ELL2 ELL3 ELOA ELOB ELP1 ELP2 ELP3 EP300 EPHA10 EPHA2 EPHA3
EPHA4 EPHA5 EPHA7 EPHB1 EPHB2 EPHB3 EPHB4 EPHB6 ERBB2 ERCC2 ERCC3 ERCC6 ERN1 ERN2 ESRRA ETV1 EXOSC4 EXOSC5 EZR FA2H FAF1 FBXO25 FBXO42 FBXW11 FBXW8
FEM1A FEM1B FEM1C FEN1 FER FES FGFR1 FGFR2 FGFR3 FGFR4 FGR FKBP15 FKBP1A FKBP4 FKBP5 FOXO1 FRK FUBP1 FUT8 FYN FZR1 GABPB1 GABPB2 GAK GALK2
GAR1 GATA4 GATA6 GET4 GLIS3 GNAI2 GNB1 GNB2 GPANK1 GPS1 GRB2 GRK1 GRK2 GRK3 GRK4 GRK5 GRK6 GRN GSK3A GSK3B GSS GTF2A1 GTF2A2 GTF2B GTF2E1
GTF2E2 GTF2F1 GTF2F2 GTF2H1 GTF2H2 GTF2H2C GTF2H3 GTF2H4 GTF2I GTF3C4 GUCY2D GUK1 H2AZ1 H2AZ2 H2BC11 H2BC13 H2BC21 H2BC3 H3-3A HASPIN HCK HCLS1 HDAC1 HDAC2 HDAC3
HECTD1 HEXIM1 HEXIM2 HGS HHEX HINT1 HIPK1 HIPK2 HIPK3 HIRA HLTF HMGB1 HNRNPA0 HNRNPA1 HNRNPA2B1 HNRNPD HNRNPH1 HNRNPK HNRNPM HNRNPR HNRNPU HOXA1 HSP90AA1 HSP90AB1 HSPA2
HSPA4 HSPA4L HSPA5 HSPA6 HSPD1 HTATSF1 IGBP1 IGF1R IGF2BP1 IGF2BP2 IKBKB IKBKE IL6ST ILF2 ILF3 ILK ILKAP IMMT IMPDH1 IMPDH2 ING4 ING5 INSR INTS1 INVS
IRAK1 IRAK4 ITK JAK1 JAK2 JAK3 JMJD6 KALRN KAT5 KAT6A KATNB1 KIDINS220 KIF11 KLC4 KMT2A KPNA2 KPNB1 KRR1 KSR1 KSR2 LAMB3 LANCL2 LARP7 LASP1 LATS1
LATS2 LCK LCOR LEF1 LEO1 LIMK1 LIMK2 LMTK2 LSM3 LYAR LYN MAD2L2 MADD MAGI1 MAP2K1 MAP2K2 MAP2K3 MAP2K4 MAP2K5 MAP2K6 MAP2K7 MAP3K1 MAP3K10 MAP3K11 MAP3K12
MAP3K13 MAP3K14 MAP3K19 MAP3K2 MAP3K20 MAP3K21 MAP3K3 MAP3K4 MAP3K5 MAP3K6 MAP3K7 MAP3K8 MAP3K9 MAP4K1 MAP4K2 MAP4K3 MAP4K4 MAP4K5 MAPK1 MAPK11 MAPK12 MAPK13 MAPK14 MAPK15 MAPK3
MAPK4 MAPK6 MAPK8IP1 MAPK8IP3 MAPKAPK2 MAPKAPK3 MAPKAPK5 MAPRE1 MAPRE3 MARK2 MARK3 MARK4 MARS1 MAST1 MAST2 MAST3 MAST4 MAT2A MATK MATR3 MAZ MBD3 MBP MCM5 MCRS1
MDFIC MDM2 MED1 MED12 MED13 MED14 MED16 MED17 MED20 MED21 MED23 MED24 MED26 MED27 MED28 MED30 MED4 MED6 MED7 MELK MEPCE MERTK MIB1 MIB2 MINK1
MKNK1 MKNK2 MLLT1 MLLT3 MMS19 MNAT1 MOB1A MOB1B MOB3A MOB3C MOK MOS MRE11 MRPS27 MSH2 MSL1 MSL2 MSN MSX1 MTA2 MTOR MUSK MYBBP1A MYBL2 MYC
MYLIP NAP1L1 NAP1L4 NAT14 NBN NCBP2 NCK1 NCK2 NCOA5 NCOA6 NEK10 NEK11 NEK2 NEK3 NEK6 NEK7 NEK9 NF2 NFKB1 NFKBIZ NFX1 NFYC NIM1K NKX2-5 NLK
NOP56 NOP58 NOTCH1 NOTCH2 NR1H2 NR1H3 NR2C2 NR2E3 NRBP1 NSD1 NSFL1C NUAK1 NUAK2 NUCLEOLIN NUFIP1 ORC6 OS9 OXSR1 P4HA1 PABPC1 PAF1 PAK1 PAK2 PAK3 PAK4
PAK5 PAK6 PALS1 PAM16 PAXIP1 PBK PCBP2 PDGFRA PDGFRB PDPK1 PDPK2P PEX3 PFDN4 PFDN5 PGC PHKG1 PHKG2 PIK3R1 PIK3R4 PIM1 PIM2 PIM3 PIN1 PIP4K2B PIP4K2C
PKM PKMYT1 PKN1 PKN2 PKN3 PKNOX2 PLA2G6 PLEC PLK1 PLK2 PLK3 PLK4 PLS3 PMS1 PNCK POLR2A POLR2B POLR2C POLR2D POLR2E POLR2F POLR2G POLR2H POLR2I POLR2J
POLR2K POLR2L POMK POTEF PPA1 PPARGC1A PPM1A PPM1B PPP1CA PPP1CC PPP1R12A PPP1R16A PPP1R2 PPP2R1A PPP2R2A PPP2R2B PPP2R2C PPP2R2D PPP3CB PPP3CC PPP5C PPP6C PRKAA1 PRKAA2 PRKAB1
PRKAB2 PRKACA PRKACB PRKACG PRKAR1B PRKAR2A PRKCA PRKCB PRKCD PRKCE PRKCH PRKCI PRKCQ PRKCZ PRKD2 PRKD3 PRKG1 PRKG2 PRKX PRKY PRMT7 PRP4K PRPF19 PRPF3 PRPF31
PRPF40A PRPF6 PRPF8 PRRX1 PSKH1 PSKH2 PSMC5 PSMD1 PSMD10 PSMD2 PSMD4 PTK2 PTK2B PTPN11 PUF60 PWP1 PXK RAB6A RAB8B RAD18 RAD21 RAD23B RAD50 RAD51 RAD54L
RAF1 RAP1A RASA1 RB1 RBBP4 RBBP7 RBL1 RBM10 RBM14 RBM22 RBM25 RBM39 RCHY1 RELA REPS1 RERE RET REXO1 RFC2 RFC4 RFXANK RHOA RIMS1 RIOK1 RIOK2
RIOK3 RIPK1 RIPK2 RMND5B RNF126 RNF20 RNF4 RNF40 RNPS1 ROCK1 ROCK2 ROR1 ROR2 ROS1 RPA2 RPL10 RPL10L RPL23A RPL35A RPL6 RPL7A RPLP2 RPN1 RPS2 RPS25
RPS4X RPS6 RPS6KA1 RPS6KA3 RPS6KA4 RPS6KA6 RPS6KB1 RPS6KB2 RPS6KC1 RPS6KL1 RPTOR RRAS RRAS2 RSF1 RTCB RTF1 RUNDC1 RUNX1 RUVBL1 RUVBL2 RYK SAFB SART1 SART3 SBDS
SBK2 SCO1 SCYL1 SCYL2 SEC31A SERPINH1 SETD1B SF3A1 SF3B2 SFN SGK3 SH3GLB2 SHC1 SIK1 SIK2 SIK3 SIN3A SIRT1 SIX4 SKIC2 SKIC8 SKP1 SKP2 SLK SMAD1
SMAD2 SMAD3 SMARCA4 SMARCA5 SMARCC2 SMC2 SMC3 SMC4 SMG5 SNRNP200 SNW1 SPOPL SPTAN1 SQSTM1 SRC SRCAP SRCIN1 SRF SRMS SRPK1 SRPK2 SRRM1 SRSF1 SRSF2 SRSF3
SRSF9 STAT3 STAT5B STAT6 STIP1 STK11 STK16 STK17A STK17B STK24 STK25 STK26 STK3 STK32A STK32B STK32C STK33 STK35 STK36 STK38 STK38L STK4 STK40 STRADA STRADB
STRAP STUB1 STX16 STX4 SUB1 SUMO1 SUMO2 SUMO3 SUMO4 SUPT16H SUPT4H1 SUPT5H SUPT6H SYK SYMPK SYNCRIP TAF1 TAF10 TAF11 TAF12 TAF13 TAF1L TAF2 TAF4 TAF4B
TAF5 TAF6 TAF6L TAF7 TAF7L TAF9 TAF9B TAL1 TANC1 TAOK1 TAOK2 TAOK3 TARS1 TBCK TBL1X TBL1XR1 TBP TBPL1 TBPL2 TCEA1 TCEA2 TCEA3 TCF25 TCP1 TEC
TERF1 TERF2 TESK1 TESK2 TGFBR1 TGFBR2 TGIF1 THOC3 THRA THRAP3 TIE1 TLK1 TLK2 TNIK TNK1 TNK2 TNKS TNKS2 TONSL TOR1A TOR1B TP53 TP53RK TRAF2 TRAF4
TRAF6 TRAP1 TRAPPC4 TRIB1 TRIB2 TRIB3 TRIM24 TRIM28 TRIM33 TRIP12 TRPM1 TRPM3 TRPV5 TSC2 TSSK2 TSSK3 TSSK4 TSSK6 TTBK1 TTBK2 TTF1 TUBB TUBB4B TXK TYK2
UBB UBC UBE2A UBE2B UBE2R2 UBE2S UBL4A UBN1 UBR1 UBR2 UBR5 UHMK1 ULK1 ULK2 ULK3 USP13 USP22 USP39 USP5 USP7 UTP4 VAX1 VCP VRK1 VRK3
WASL WDR11 WDR18 WDR20 WDR5 WDR70 WDR82 WEE1 WHRN XRCC3 YBX1 YEATS4 YWHAB YWHAE YWHAG YWHAH YWHAQ YWHAZ YY1 ZAP70 ZC3H13 ZEB2 ZFR ZMYM6 ZNF592
